Organism: Canis lupus familiaris
Source: Gene Ontology annotations
Aspect: biological process
Evidence codes: IBA biological aspect of ancestor; IEA electronic annotation

Genes annotated directly (1):
- LANCL1 (LanC like glutathione S-transferase 1): involved in, IBA; IEA

Genes annotated directly: involved in, IEA (7):
RAB40B, SLC22A2, MT-III, RAB29, SLC29A4, AQP8, FABP1

Further genes annotated to more specific terms (99):
A0A8I3MPJ5, A0A8I3MQV8, A0A8I3N0Y4, A0A8I3NHE7, A0A8I3NJR8, A0A8I3NP28, A0A8I3NWL4, A0A8I3NXE5, A0A8I3NY67, A0A8I3PI24, A0A8I3PNA7, A0A8I3PNC6, A0A8I3PR58, A0A8I3PX46, A0A8I3RVG4, A0A8I3S5X5, ABCB6, ADH4, ADH5, ADK, ALDH1A1, ALDH3A1, ALOX5AP, APOA4, APOE,
APOM, CAT, CCS, CP, CYGB, DUOX2, EPX, ESD, GATD1, GPX1, GPX2, GPX3, GPX4, GPX5, GPX6, GPX7, GPX8, GSR, GSTK1, GSTO1, GSTO2, HAGH, HAGHL, HBA, HBB,
HBM, HBQ1, LOC100855634, LOC119870527, LOC485255, LOC609402, LPO, LTC4S, MAPDA, MB, MGST1, MGST2, MGST3, MPO, NQO1, NXN, PGP, PNKD, PRDX1, PRDX2, PRDX3, PRDX4, PRDX5, PRDX6, PRXL2A,
PTGES, PTGS1, PTGS2, PXDN, PXDNL, RDH11, RDH12, SELENOS, SELENOT, SESN2, SLC11A1, SLC39A8, SOD1, SOD2, SOD3, SRXN1, SUCLG1, TP53INP1, TPO, TST, TXNRD1, TXNRD2, TXNRD3, UBIAD1

GO term: cellular detoxification
Any process carried out at the cellular level that reduces or removes the toxicity of a toxic substance. These may include transport of the toxic substance away from sensitive areas and to compartments or complexes whose purpose is sequestration of the toxic substance.
Identifier: GO:1990748
Parent terms: is a cellular process; is a detoxification; part of cellular response to toxic substance
Child terms with annotated genes: cellular detoxification of nitrogen compound (1); cellular oxidant detoxification (79); toxic metabolite repair (4); cellular detoxification of aldehyde (14); cellular detoxification of metal ion (3)
